# nuclear chromosome

Organism: Dictyostelium discoideum
Source: Gene Ontology annotations
Aspect: cellular component
Evidence codes: IBA biological aspect of ancestor; IEA electronic annotation; ISS sequence or structural similarity

A chromosome that encodes the nuclear genome and is found in the nucleus of a eukaryotic cell during the cell cycle phases when the nucleus is intact.

Genes annotated directly (3):
- DDB_G0279373 (CHE group protein): located in, IEA
- DDB_G0282711 (PHD zinc finger-containing protein): is active in, IBA
- msh4 (DNA mismatch repair protein): located in, ISS

Further genes annotated to more specific terms (61):
rvb2, polD2, DDB_G0284961, DDB_G0287103, hus1, DDB_G0282385, DDB_G0278367, DDB_G0281045, H3b, DDB_G0273139, gins4, orcD, DDB_G0288747, DDB_G0288209, DDB_G0273549, polA1, DDB_G0293512, H3a, arpE, arpG, rad9, mnd1, polA3, gins2, DDB_G0283189,
polA2, orcC, DDB_G0267638, DDB_G0274965, DDB_G0284731, DDB_G0293300, rad1, DDB_G0277341, DDB_G0273415, DDB_G0294609, DDB_G0280119, arpF, ybl1, gins3, DG1080, rad50, rvb1, DDB_G0273611, DDB_G0286805, ino80, polD1, DDB_G0269498, gins1, DDB_G0284289, orcE,
rfa1, DDB_G0267904, DDB_G0293624, DDB_G0274195, DDB_G0269000, orcF, orcB, hop2, orcA, DDB_G0288725, DDB_G0285853

Identifier: GO:0000228
Parent terms: is a chromosome; part of nuclear lumen
Child terms with annotated genes: condensed nuclear chromosome (12); GINS complex (4); Swr1 complex (7); nuclear origin of replication recognition complex (6); epsilon DNA polymerase complex (3); nucleolar chromatin (2); Ino80 complex (9); Swi5-Sfr1 complex (1); nuclear replication fork (14); Sin3-type complex (5); CMG complex (1)
